Disease: Inflammatory Bowel Disease 31
Species: Homo sapiens
Database: Rat Genome Database disease ontology annotations
Description: This disease is characterized by the presence of ulcers throughout the colon and rectum with normal-appearing ileum. Affected infants present with recurrent bloody diarrhea with anemia and leukocytosis, with extensive lymphoplasmocytic infiltration, cryptitis, and apoptotic crypt abcesses throughout the colon and rectum. Infantile bowel disease has also been referred to as very-early-onset IBD (VEOIBD).
Identifier: DOID:9007391
Synonyms: IBD31; Inflammatory bowel disease (infantile ulcerative colitis) 31; INFLAMMATORY BOWEL DISEASE (INFANTILE ULCERATIVE COLITIS) 31, AUTOSOMAL RECESSIVE
Parent terms: is a inflammatory bowel disease
Evidence codes: IAGP association of genotype and phenotype

Genes annotated directly (1):
- IL37 (interleukin 37): IAGP from OMIM; IAGP from ClinVar PMID:25741868
